Disease: immunodeficiency 70
Species: Danio rerio
Database: Alliance of Genome Resources disease annotations
Description: A combined T cell and B cell immunodeficiency characterized by decreased CD4+ T cells, decreased CD19+ B cells, recurrent bacterial infections, and severe cutaneous warts on the hands, feet, and face that has material basis in heterozygous mutation in the IVNS1ABP gene on chromosome 1q25.3.
Identifier: DOID:0112005
Synonyms: IMD70
Parent terms: is a autosomal dominant disease; is a combined T cell and B cell immunodeficiency
Evidence codes: IEA electronic annotation

Associated genes (2):
- ivns1abpb (influenza virus NS1A binding protein b): implicated via orthology, IEA based on IVNS1ABP (Hsa)
- ivns1abpa (influenza virus NS1A binding protein a): implicated via orthology, IEA based on IVNS1ABP (Hsa)
